GO term: protein tyrosine kinase collagen receptor activity
Species: Mus musculus
Database: Gene Ontology annotations
Description: Combining with collagen and transmitting the signal from one side of the membrane to the other to initiate a change in cell activity by catalysis of the reaction: ATP + a protein-L-tyrosine = ADP + a protein-L-tyrosine phosphate.
Identifier: GO:0038062
Synonyms: collagen RTK activity
Parent terms: is a transmembrane receptor protein tyrosine kinase activity; is a collagen receptor activity
Aspect: molecular function
Evidence codes: IBA biological aspect of ancestor; IDA direct assay; IEA electronic annotation; ISO sequence orthology; ISS sequence or structural similarity

Genes annotated directly (2):
- Ddr1 (discoidin domain receptor family, member 1): enables, ISS; IBA; IEA; ISO
- Ddr2 (discoidin domain receptor family, member 2): enables, IDA PMID:11723120; IBA; IEA; ISO
